Organism: Homo sapiens
Source: miEAA, GO Annotations indirect mature

microRNAs (61):
hsa-miR-1249-5p, hsa-miR-1273h-5p, hsa-miR-1321, hsa-miR-1343-5p, hsa-miR-149-3p, hsa-miR-192-5p, hsa-miR-193b-3p, hsa-miR-215-5p, hsa-miR-218-5p, hsa-miR-24-3p, hsa-miR-2467-5p, hsa-miR-26b-5p, hsa-miR-30a-3p, hsa-miR-30b-3p, hsa-miR-30c-1-3p, hsa-miR-30c-2-3p, hsa-miR-30e-3p, hsa-miR-3122, hsa-miR-3150a-3p, hsa-miR-3175, hsa-miR-3689a-3p, hsa-miR-3689b-3p, hsa-miR-3689c, hsa-miR-383-3p, hsa-miR-3913-5p,
hsa-miR-3934-3p, hsa-miR-3937, hsa-miR-423-5p, hsa-miR-450a-1-3p, hsa-miR-4510, hsa-miR-455-3p, hsa-miR-4667-5p, hsa-miR-4700-5p, hsa-miR-4728-5p, hsa-miR-4739, hsa-miR-4751, hsa-miR-4756-5p, hsa-miR-6077, hsa-miR-6127, hsa-miR-6129, hsa-miR-6130, hsa-miR-6133, hsa-miR-637, hsa-miR-6513-5p, hsa-miR-6763-5p, hsa-miR-6779-5p, hsa-miR-6780a-5p, hsa-miR-6785-5p, hsa-miR-6788-5p, hsa-miR-6797-5p,
hsa-miR-6799-5p, hsa-miR-6825-5p, hsa-miR-6883-5p, hsa-miR-7106-5p, hsa-miR-7154-3p, hsa-miR-7155-5p, hsa-miR-7977, hsa-miR-8089, hsa-miR-887-5p, hsa-miR-939-5p, hsa-miR-941

microRNA set: X11-like protein binding (GO:0042988)
